increased L-ergothioneine level during G0
Schizosaccharomyces pombe, PomBase single-locus phenotype annotations

A cell phenotype in which the amount of L-ergothioneine measured in a cell is higher than normal when the cell is in G0 phase.

Identifier: FYPO:0002951
Synonyms: increased ergothioneine level during G0; increased L-ergothioneine level during cell quiescence; increased L-ergothioneine level during quiescence
Parent terms: is a increased level of substance in cell during G0

Genes whose perturbation gives this phenotype (3):
- klf1 (DNA-binding transcription factor, zf-fungal binuclear cluster type Klf1): klf1delta (deletion, Substance quantification) PMID:24167631
- rpn12 (proteasome regulatory particle lid subunit RPN12): mts3-1 (unknown, Not assayed or wild type, Substance quantification) PMID:20133687
- pts1 (proteasome core particle subunit beta 5): pts1-732 (unknown, Not assayed or wild type, Substance quantification) PMID:20133687
